DNMT1 (Homo sapiens): relations recorded in MSigDB transcription factor motif sets

DNMT1 has its expression controlled by E2F1; E2F4; ELK1; ETS1; ETS2; GABPA; GABPB1; GABPB2; MAZ; MEIS1; NRF1; RB1; TFDP1; TFDP2.